Organism: Homo sapiens
Source: Probes & Drugs

Targets (5):
- APBA1 (amyloid beta precursor protein binding family A member 1): biochemical pActivity 5.25
- CACNA1B (calcium voltage-gated channel subunit alpha1 B): biochemical pActivity 5.25
- RXFP1 (relaxin family peptide receptor 1): biochemical pActivity 4.6
- KMT2A (lysine methyltransferase 2A): biochemical pActivity 4.9
- MEN1 (menin 1): biochemical pActivity 4.9

Compound: WAY-299625
